Organism: Sus scrofa
Source: Gene Ontology annotations
Aspect: molecular function
Evidence codes: IBA biological aspect of ancestor; IEA electronic annotation

Genes annotated directly (3):
- SLC25A38 (solute carrier family 25 member 38): enables, IEA; IBA
- SLC36A3 (solute carrier family 36 member 3): enables, IBA
- SLC7A8 (solute carrier family 7 member 8): enables, IEA

Genes annotated directly: enables, IBA; IEA (4):
SLC36A2, SLC36A1, SLC38A5, SLC32A1

Further genes annotated to more specific terms (1):
SLC6A5

GO term: glycine transmembrane transporter activity
Enables the transfer of glycine from one side of a membrane to the other. Glycine is aminoethanoic acid.
Identifier: GO:0015187
Parent terms: is a neutral L-amino acid transmembrane transporter activity; is a carboxylic acid transmembrane transporter activity
Child terms with annotated genes: glycine:sodium symporter activity (1); glycine:proton antiporter activity (1)
